# cellular detoxification of aldehyde

Organism: Macaca mulatta
Source: Gene Ontology annotations
Aspect: biological process
Evidence codes: IBA biological aspect of ancestor; IEA electronic annotation

Any process carried out at the cellular level that reduces or removes the toxicity of an aldehyde. These may include transport of aldehydes away from sensitive areas and to compartments or complexes whose purpose is sequestration of the toxic substance.

Genes annotated directly (1):
- RDH12 (retinol dehydrogenase 12): involved in, IBA; IEA

Genes annotated directly: involved in, IEA (6):
- AKR1A1 (aldo-keto reductase family 1 member A1)
- ALDH1A1 (aldehyde dehydrogenase 1 family member A1)
- ALDH3A1 (aldehyde dehydrogenase 3 family member A1)
- LOC106996453 (aldo-keto reductase family 1 member B10)
- PARK7 (Parkinsonism associated deglycase)
- RDH11 (retinol dehydrogenase 11)

Further genes annotated to more specific terms (7):
- ADH5 (alcohol dehydrogenase 5 (class III), chi polypeptide)
- ADH4 (alcohol dehydrogenase 4 (class II), pi polypeptide)
- HAGH (hydroxyacylglutathione hydrolase)
- GATD1 (glutamine amidotransferase class 1 domain containing 1)
- HAGHL (hydroxyacylglutathione hydrolase like)
- PNKD (PNKD metallo-beta-lactamase domain containing)
- ESD (esterase D)

Identifier: GO:0110095
Parent terms: is a cellular detoxification; part of cellular response to aldehyde
Child terms with annotated genes: formaldehyde catabolic process (3); cellular detoxification of methylglyoxal (5)
